Cell type: Pericyte, Bronchial vessel
Species: Homo sapiens
Database: CellMarker 2.0
Cell Ontology: CL:0000669
Papers: A molecular cell atlas of the human lung from single-cell RNA sequencing. Nature 2020 (PMID 33208946)
Tissue: Bronchial vessel
Condition: normal

Marker genes (3):
- CSPG4 (chondroitin sulfate proteoglycan 4): experiment (PMID 33208946)
- PDGFRB (platelet derived growth factor receptor beta): experiment (PMID 33208946)
- TRPC6 (transient receptor potential cation channel subfamily C member 6): experiment (PMID 33208946)
